Organism: Homo sapiens
Source: ChEA3 tissue library, circulatory
Content: genes co-expressed with the factor in samples of this tissue

Co-expressed genes (300):
ZNF518A, AKAP9, ZFP14, SREK1, ZNF283, SMIM8, BRD10, BRWD3, ZNF793, BAZ2B, MTO1, TRIM52, ZNF107, CEP85L, RP11-1023L17.1, ZNF83, ZNF43, ASH1L, SGK3, RFX3, SOS2, TUT4, SCAF11, N4BP2L2, C2orf92,
GABPB2, BPTF, C12orf76, ZNF483, PARGP1, ZNF721, RNPC3, RP11-33B1.1, INO80D, GALR1, BOD1L1, ZNF254, PLG, CCDC7, ARID2, ABCA5, ZNF506, NKAPP1, CCNT2, CLK4, MED28, ZNF675, EYS, CD302, ZNF708,
ZNF554, NRDE2, ALG13, CRLF3, AK9, GPATCH2L, ATRX, ARHGEF6, CEP162, ZNF546, QTMAN, SENP6, ZNF292, SLFN12L, ZNF791, DBT, CTD-2554C21.2, RBM39, ZNF37BP, FRA10AC1, SNX29P2, CAPN7, USP15, AGO3, CYB5R4,
ENOSF1, ZNF430, KANSL1L, CASP8AP2, SHPRH, GNAL, BBIP1, SIDT1, ZC3H6, ZNF347, OLA1P3, CEP83, SYNE2, ATF7IP, PGBD2, GPRASP1, ACSBG1, ZNF431, TMC2, GCSAML, IYD, CFLAR, ZBTB44, RP11-453N18.1, ZNF280D,
C4orf36, PTPN2, POLR1HASP, ZBTB37, MTND4P7, NIPBL, ARHGAP15, NPIPB4, GSAP, AP4S1, AC009060.1, ZNF638, EFCAB13, PLXNC1, CCDC125, ZNF141, SATB1, UBN2, ZNF776, MBD5, GLCCI1, FGD2, NCOR1, ZNF571, RP11-153M7.3,
RP11-308D16.2, LCOR, SPATA6L, SECISBP2, ZNF440, MAGI2, CCDC30, PLEKHM3, ZNF445, GPR82, RPS6KA5, ZNF37A, USF3, RBM41, ZNF774, HELB, CCDC66, RALGAPA1, AKR1B15, AL023806.1, ODF2L, ZNF224, PHIP, ESCO1, CDKL5,
C6orf163, LYST, CCDC200, ZNF670-ZNF695, ZNF519, OXNAD1, INTS6L, A2ML1, VCPIP1, ZNF652, ZNF644, EFCAB5, CTD-2206N4.4, UNC80, POLK, KIN, PARP8, BDP1, PTGR2, FAM221A, DLEU1, AC073333.1, CASD1, ZNF253, RP11-124L9.2,
MTRFR, BLOC1S6, MGAT4C, SYK, PHC3, KLRD1, JMJD1C, ZNF154, SLC27A5, CCDC144BP, ZNF383, STK33, AL356053.1, TRAPPC3L, NAIP, VPS13B, C2CD5, ZNF91, AC008914.1, FGF13, ZEB2, MAK, RP11-646I6.3, ACBD7, KLF8,
KMT2C, GLB1L3, SPEF2, PCF11, GOLGA2P5, ATAD2B, KIAA2012, RASEF, ATCAY, ADGRG2, CENPC, CCDC186, ZNF233, PAPOLG, KANSL1, TAS2R4, ATF7IP2, ZFP82, DNAJB14, CCDC144CP, RABGAP1L, ADH4, ADGRE2, CMKLR1, RPAP2,
KAT2B, ITK, LHFPL5, TIGD1, ZNF562, PTBP2, REV3L, MON2, TET1, SCAPER, NCKAP1L, ARID4A, RP11-455G16.1, ANKRD36BP2, NKTR, USP49, BCLAF1, GOLGB1, RP11-22B10.3, BMS1P1, XRN1, ZNF480, RNF125, KPNA5, C8orf34,
ZNF345, FAM227B, ATXN7, GUSBP3, KCNB1, SFT2D2, TTC34, BCLAF3, NPAT, PNISR, TEX35, DMTF1, CEP350, WHAMMP3, MYO1F, DHX36, AC024560.3, NIBAN3, INTS6, CREBRF, PCDHA4, TTC14, RSF1, ZNF615, REL,
C4BPB, TEX9, ARID1B, ELF2, UTS2B, KRABD5, ANKRD12, LINC02898, CCDC122, RP11-1110J8.1, DENND1B, ZBTB25, SRSF11, APOL4, SETD2, ZNF700, ZNF471, PPP2R5C, ZNF529, PFN1P2, TC2N, SIGLEC8, SPN, LDLRAD4, AUTS2

Transcription factor: ZNF33A (zinc finger protein 33A)
